# SOX15 (SRY-box transcription factor 15)

Organism: Homo sapiens
Source: ChEA3 tissue library, brain
Content: genes co-expressed with the factor in samples of this tissue

Co-expressed genes (300):
MAP1LC3A QDPR FBXO2 SHISA4 CLEC4G APOD PAQR6 ATP6V0E2 TSC22D4 GOLGA8CP TNFSF12 SELENOW CSRP1 HHATL PLEKHB1 CEND1 CTSF GJB1 CALY MAL ABHD8 RGCC WBP2 PCSK1N TGFBR3L
IGSF8 MAG RNASE1 PPP1R14A AGT DBNDD2 SEMA3B PTGDS BNIP3P38 EFHD1 TMEM151A RHBDD2 RAB4B TMEM130 DPP7 GUK1 RAMP1 HEPN1 ADIRF CMTM5 FA2H HSPB8 NPAS1 LRRC32 APLP1
MT-ND4L HSPA2 YPEL3 NACAD TMEM59L RTL8C TUBB4A KLK6 NDRG2 SNCB ALDOC RNF208 VAMP2 MAP6D1 CRYAB VSIR SYNGR3 SIRT2 EGFL7 BSG MT3 ABHD12 TUBA4A NTSR2 CST3
CLTB RASD1 LHPP TMEM54 HPCAL1 MIR1199 NAPA GPRC5B ELOVL1 GRINA ARHGDIG S1PR5 PRDX5 RAB3A LY6E MLF2 SEPTIN4 LDHD HDAC11 CDC42EP1 ABTB1 FAIM2 FAM107A GPR37L1 ARRDC2
TMC6 ITPK1 CLIP3 RHBDL1 CLEC2L SPRYD3 FXYD1 S100B DUSP26 TMEM125 TTC9B PNPLA6 AC007325.2 AIFM3 NPDC1 TMCC2 FLOT1 TMBIM1 GAS2L1 CAMK2B MAPRE3 MT1M APBB1 TTYH2 BIN1
CARMIL2 KLC2 ROGDI CDIP1 LGI3 SSH3 SLC22A17 NHERF2 SEPTIN8 DYSF ITM2C TPP1 PADI2 MT-ND3 MAPK3 ADAP1 NR1D1 HAGHL FKBP8 SELENOM APOE ATP6AP1 SNORC PRRT1 CCDC85B
NR1H2 THY1 DMTN PRKCG CTSD SYN1 PRKAR1B RNH1 MT-ND1 ASPDH COPE CLPTM1 ZER1 ATP13A2 FAAH COX7A1 LY6H SNTA1 NDUFV1 NCDN RAB11B GSN AGAP3 RUNDC3A RNASEK
MGLL PDE4A SMOX SUN2 ALDH2 B4GAT1 GALNT9 ANKRD65 NOXA1 CNP TECR HAPLN2 PELI3 EPAS1 CBR1 ADORA1 TLE5 BOK ATP6V0A1 PINK1 TOLLIP FBXO44 GPIHBP1 GPX4 LGI4
MBOAT7 PPP2R5B HRH3 RPL17P40 TPPP3 ATP6V0D1 AJM1 NINJ2 PFKP PLXNB3 NEURL1 NBL1 CHRM1 KCNAB2 CPLX1 ACTR1B PIANP SLC48A1 PRKCZ OGDHL GPR37 MT-ND2 NGB HR BTBD2
CAPNS1 ST6GALNAC6 FASTK TBC1D17 SNCG HID1 RDH12 MTATP6P1 PEBP1 PPP1R1B RBP4 BSCL2 ASPHD1 ANKRD34A CCND3 CYP27A1 ATP6V1G2 CHST1 HLA-E SH3GLB2 GNAO1 GDI1 NDRG4 PTPA SERP2
ENTPD6 ACO2 PHYHIP MTCH1 REEP2 PIN1 IPO13 SOX10 TICAM1 GNG3 IQSEC3 SLC25A23 ALDH4A1 SLC6A12 TOM1L2 CLEC4GP1 GIPC1 APLNR GABRD KLHDC3 CAMTA2 SCN1B GSK3A CA11 ASPNAT
RP11-295K3.1 TSPAN15 ENHO ITPKA GIT1 CACNG3 MT-ATP6 MAP4 RUSC2 MOG RNF220 GNG7 PLD3 ALDOA PIP5K1C PACSIN1 TNFSF13 CDIPT LYNX1 THRA MYH14 CYS1 STXBP1 PANX2 TFPT
